Set: endocytic vesicle membrane
Species: Homo sapiens
Database: Harmonizome dataset GO Cellular Component Annotations 2025
Description: The lipid bilayer surrounding an endocytic vesicle. (Gene Ontology, GO_0030666)
Link: http://amigo.geneontology.org/amigo/term/GO:0030666
Set type: cellular component
Association: gene-cellular component associations from curated gene annotations
Measurement: association by literature curation

Genes (166):
AVPR2, MSR1, LYN, ATP6V0C, SLC15A2, CD9, UBA52, STAB1, SCARB2, APOE, MDM2, HLA-DPA1, COLEC12, TGFA, FZD5, GRIA2, PIKFYVE, HVCN1, HBEGF, KIAA0319, NOSTRIN, DYNC1LI1, NLRP3, CLTC, HLA-G,
ATG5, HLA-DRB1, MPEG1, CLEC4E, TF, VAMP8, AP2M1, WNT7B, TYRP1, EGF, CHRM2, HLA-DRB4, SLC11A1, WNT3, HLA-B, ATP7A, FZD4, RPS27A, WNT6, CACNG3, CYBA, ATP6V0A1, ADRB2, HLA-DRB5, RAB5A,
VAMP4, EREG, CFTR, ARRB1, PIK3C3, SLC18A3, WLS, GRIA1, CD163, ATP6V0E2, CAMK2D, HLA-DQA2, ATP6V0A2, CSF3R, TCIRG1, STAB2, IGF2R, CALR, GRIA4, WNT7A, WASL, PIK3R4, CD3D, LLGL1, CD36,
HLA-C, DNM2, AP2A1, UBC, PIP4P1, HLA-A, VAMP3, RAC2, CD4, LDLR, SCARF1, ACE2, ATP6V0D1, SYT1, DMBT1, CAMK2A, SH3GL2, AP2B1, HLA-F, EPGN, CD207, FZD2, MARCO, CACNG8, GPR161,
ATP6V0D2, PICK1, WNT3A, WNT5A, HLA-DQA1, FCGR1A, CAV1, HLA-E, EGFR, ATP6V0A4, SYT2, RORA, B2M, SEC22B, VAMP2, AP2S1, HLA-DRB3, AP2A2, CAMK2G, ATP6V0E1, PTCH1, M6PR, SYT9, C1D, CAMK2B,
SNAP23, LRP2, CACNG4, SCARB1, VAMP7, RAB7A, HLA-DQB2, WNT4, SEC14L2, TFRC, WNT1, APOB, ATP6V0B, CACNG2, GRIA3, BTC, TARP, SMOX, SEC14L3, WNT5B, LDLRAP1, STX4, RAB11A, ANXA3, NANOS3,
SLC2A8, HFE, TGOLN2, ATG12, TAPBP, AREG, ARRB2, ENTPD7, PIP4P2, UBB, RAB35, RAB11FIP3, CD74, IL7R, CYBB, HLA-DRA
